Organism: Mus musculus
Source: Enrichr library Allen Brain Atlas
Set type: genes expressed above or below the brain average in a brain structure
Resource: http://www.brain-map.org/

Up-regulated or higher (301):
Aasdh, Abca8b, Abcc6, Abcg2, Abhd14b, Acvr2a, Adamts18, Adcy6, Agtr1a, Ahsg, Aire, Aldh18a1, Alkbh2, Amigo3, Angel2, Ankrd26, Ankrd49, Antxr2, APOBEC3B, Arf4, Armc7, Arsb, Asf1b, Atg10, Axl,
B3gat2, Bop1, Btn1a1, C11ORF49, C17ORF50, C19ORF25, C3ORF18, C7ORF34, C9ORF85, Cables1, Cav1, Ccdc148, Ccdc39, Ccdc54, Ccin, Ccne1, Cd274, Cd2bp2, Cdh4, Cdhr1, Cenpn, Cep72, Cer1, Cetn3, Chchd6,
Chek1, Ckap2, Cldn19, Cmpk1, Cmtm4, Cnga2, Cnot1, Cnot9, Coch, Col4a1, Commd10, COMMD3-BMI1, Crb1, Crisp2, Crispld1, Crtap, Crtc2, Cyp1a2, Cyp8b1, Ddi2, Dhrs11, Dmbt1, Dmwd, Dnajc16, Dsc3,
Dus1l, E2f4, Ebna1bp2, Efna1, Eif2b2, Eif3b, Eml6, Epha6, Ergic1, Erich1, Esr1, Erf, Fance, Fem1a, Filip1, Fndc7, Foxj3, Fsd2, Fstl3, Fyco1, Garin5a, Gcc2, Gins3, Gins4, Glce,
Gnat3, Gpa33, Grhl1, Gspt2, Gtf2a2, Gtf2f2, Gtf2h4, Ppox, Hinfp, HIST1H2BI, Hlcs, Cpd, Hoxd4, Hpdl, Hps1, Hsd17b10, Hsd3b1, Ift122, Il1rapl1, Ilkap, Itgb8, Elk1, Elk3, Kcnv2, Kdm6a, KIAA0020,
Kif23, Klk12, Kng1, Lhfpl1, Lime1, Lpl, Lrrc42, Lsm12, Ltk, Lypd1, Mageb16, Marcksl1, Mdp1, Med30, Meig1, Melk, Mep1a, Mip, Mmp3, Mpzl2, Mrpl44, Mtfp1, Myh3, Myo1h, Myo5b,
Nars2, Ncoa2, Nectin1, Neurl1a, Nfu1, Nhsl1, Nkain2, Nlrp5, Nol11, Npbwr1, Nt5dc2, Nucb2, Nuf2, Nup43, Oprk1, Otol1, Otulinl, Pak3, Palmd, Parp14, Pax9, Pcsk9, Pecr, Pex3, Pfkfb4,
Ggt1, Phtf2, Pibf1, Pkia, Pkig, Plcz1, Plin2, Plk5, Plscr4, Plxnd1, Podnl1, Poglut2, Pold4, Ppm1g, Ppm1j, Ppp1r7, Ppp2ca, Prelid2, Prkcz, Prph, Prr3, Ptpn6, Ptrh2, Pts, Ptx3,
Pwp1, Pxn, Qtrt1, Rab23, Rab27a, Ralgps2, Rbpms2, Rcc1l, Rdh12, Reep6, Rfc5, Rfx3, Rhbdd1, Rhbdf2, Rnf130, Rnpepl1, Ror1, Rprm, Rps6kl1, Rps7, Rreb1, Rtn4rl1, Saa1, Sbsn, Sec16a,
Sec22a, Sele, Serp2, Sf3a1, Shmt1, Six1, Slc16a14, Slc17a4, Slc25a22, Slc25a35, Slc26a2, Slc2a10, Slc2a3, Slc35a4, Slc44a3, Lat2, Slco2b1, Slitrk5, Smoc1, Smpd4, Smpdl3b, Snx12, Xdh, Sox18, Spaca1,
Ssr3, Stn1, Syt17, Tarm1, Tas2r139, Tas2r142-ps5, Tek, Terf1, Tex101, Tfpt, Tgfb3, Tgm5, Thoc3, Timm17b, Tmlhe, Tpp1, Traf1, Trh, Trhr, Trim24, Trim28, Trip13, Trmt2a, Trmt5, Tssk2,
Txk, Ubiad1, Ucma, Ugp2, Ulbp1, Unc119, Unc5d, Upb1, Ush1c, Usp10, Vangl2, Vil1, Wdr18, Xkr8, Xrcc6, Yipf5, Yju2, Ypel1, Zbtb35, Zcchc3, Zdhhc6, Zfp57, ZNF226, ZNF395, Zswim3

Down-regulated or lower (300):
Cryba2, Rnf13, Klhdc8a, Edn1, Nmral1, Gcsh, Shd, Dennd4b, Mtss1, CYP2F1, Pcdhb3, Csrp1, Or8i2, Nudcd1, Or10j5, Scn1a, Tspan2, Setbp1, Col18a1, Pcgf2, Hapln4, Aig1, Cycs, Pus3, Nedd1,
Ghitm, Nenf, Hpf1, Cox7b, Cyp27a1, Ddrgk1, Qdpr, Onecut1, Sec61b, Clec14a, Sox9, Tmtc4, Mbp, Tsc22d3, Cfh, Cmc1, Lipc, Foxj1, Spast, Ppp2r3a, Atp1a2, Awat2, Syde1, Clpb, Gramd2b,
Aatk, Ttk, Nsun3, Rbm3, Plekhh1, Scnm1, Enpp2, Pacs2, Sema7a, Cldn5, Fads6, Arhgef10l, Chchd3, Acbd3, Npc1, C17ORF89, Dnmt3b, Mid2, Hjurp, Cxxc4, Ptprm, C14ORF93, Dcn, Shc1, Gp9,
Dnajc11, Cib3, Il1rn, Fpr2, Inpp5a, Grm6, Plaat1, Pfdn5, Aspa, Gpr37l1, Tmbim4, Nus1, Gatm, Hipk2, Pstpip2, Alpi, Uckl1, Tpst2, Ddx19b, ZNF251, Tnrc6a, C4ORF36, Hspa8, Or4k5, Cavin4,
Pigt, C1ORF106, Cldn11, Bcl6b, Cntn6, C1ql4, Slit2, Phactr4, Kcnip4, Nsmaf, Magohb, Ndufab1, Dnajc5b, Cyb5d1, Slc26a5, Immp2l, Tmx3, Arhgef40, SERPINB1, Erich6b, Ttyh2, Plekhb1, Noxa1, Tchp, Tns1,
Mrps15, Csf1, Nr5a1, Tex13b, Msl1, Lpin1, Kcnj10, Plcb4, Mog, Pym1, Hepacam, Baz2b, Mcm8, Chchd10, Trim59, Slc28a3, Hivep1, Or52b4, Acsl3, Clic4, Mcub, Prom1, Emb, Fnbp1, Pnn,
Lrrc10b, Gtf2ird1, Grhl2, Mbnl1, Ca2, Mlph, Ca14, Xkr9, Acadm, Cryab, Ddr1, Hadha, Gsn, Mkrn3, Dpep2, Plp1, Zfp385a, Cpeb2, Sod1, Tmt1a, Ezh2, H1f6, Mocs2, Ppp1r14a, Col11a2,
Kif5a, Bend5, Tmem87b, Omp, Fkbp4, Phlpp1, Rnf112, C9ORF50, TRIM6-TRIM34, Gp2, Haus6, Tstd2, Bend3, Pex7, Or52l1, Pla2g12a, Fbxo3, Hadhb, Idh1, Cryba4, Trim50, Sirt2, Pex13, Septin7, Stab1,
TAS2R13, Atp1b3, Vamp2, Slc6a13, Klk6, Podxl2, Lpar6, Srebf1, Sart1, Slc38a2, Cd55, Tprkb, Snupn, Fndc5, Mif4gd, Mobp, Ugt8a, Cacna2d2, Anxa5, Adamtsl3, Chat, Zfp689, Fnta, Hcn3, Nlrp3,
Zan, Nr1h2, Pcdhb11, Actr1a, Itgb1, Vsig2, Uqcr10, Zfp30, Lipa, Tuba1a, Selenop, Arrdc5, Pcbd1, Il1b, Trim66, Bbc3, Plekhg3, Suclg1, Map2k6, Slc27a4, Copa, Lpo, Prss41, Scrn2, Ankrd44,
Fbxw5, Cabyr, Gpank1, Thy1, Ankrd24, Dmap1, Mag, Ms4a8a, Cntn2, Tagln3, Adgrg1, Hpse, Deptor, Stk33, Hspg2, Ctnna1, Fcrl5, Stard5, Snx19, Scn4b, Eno2, C9ORF69, Kif13a, Lrrc10, Sod3,
Cenpo, Sit1, Elovl5, Nfasc, Rbms1, C1galt1c1, Cdh18, Rspo1, Lmf1, Slc25a39, Esam, Lpar1, Scarb2, Scaf11, Lynx1, Opalin, Psat1, Zmym5, Daam1, Golgb1, Six6, Ndrg1, Cenpf, Septin4, C1ORF50

Gene set: posterolateral cortical amygdaloid area
